Transcription factor: Irf2 (interferon regulatory factor 2)
Species: Mus musculus
Database: DoRothEA
Confidence scale: A (highest, curated) to E (lowest, predicted from motifs or co-expression)

Confidence C, positive mode of regulation (72):
Adar, Aff1, Arid1b, Atf1, Casp7, Casp8, Ceacam1, Ceacam10, Ceacam2, Cep128, Ciita, D1Pas1, Ddx3x, Dpysl2, Fam111a, Fam13a, Fanca, Flt3l, Fmr1, Gab1, Galk2, Gpbp1l1, Hnrnpf, Hoxb3, Ifit3,
Ifit3b, Ikzf4, Il15ra, Il1r1, Il4, Ing1, Isg15, Klhl8, Max, Mdk, Mill1, Mill2, Nfe2l2, Nfic, Nfix, Nmi, Nod1, Nr3c1, Nub1, Parp14, Patl1, Per1, Pnrc2, Prkd2, Prpsap1,
Ptma, Ptpn12, Rnf111, Sema4b, Sema4c, Slc25a22, Socs1, Srbd1, St6gal1, Tal1, Tap1, Tasor2, Tgif1, Ube2d3, Ube2l6, Ubr2, Wdr74, Zc3hav1, Zeb2, Zfp36, Zfp566, Zfp647
